Organism: Homo sapiens
Source: Enrichr library Rummagene signatures
Set type: gene sets mined from supplementary tables of open-access papers
Resource: https://rummagene.com/

Labelled up (53):
- TRIM6 (tripartite motif containing 6)
- NKX2-2 (NK2 homeobox 2)
- SLC47A1 (solute carrier family 47 member 1)
- NR6A1 (nuclear receptor subfamily 6 group A member 1)
- SRF (serum response factor)
- RASSF9 (Ras association domain family member 9)
- RAB26 (RAB26, member RAS oncogene family)
- PYCARD (PYD and CARD domain containing)
- TAX1BP3 (Tax1 binding protein 3)
- SULT1C3 (sulfotransferase family 1C member 3)
- TMSB4X (thymosin beta 4 X-linked)
- WFS1 (wolframin ER transmembrane glycoprotein)
- LGALS9C (galectin 9C)
- PF4 (platelet factor 4)
- TUBB4A (tubulin beta 4A class IVa)
- SYT7 (synaptotagmin 7)
- HLA-DRA (major histocompatibility complex, class II, DR alpha)
- MUC20 (mucin 20, cell surface associated)
- TRIOBP (TRIO and F-actin binding protein)
- SLC47A2 (solute carrier family 47 member 2)
- TXN (thioredoxin)
- SV2A (synaptic vesicle glycoprotein 2A)
- IFITM2 (interferon induced transmembrane protein 2)
- LGALS9 (galectin 9)
- RIMBP2 (RIMS binding protein 2)
- RGMA (repulsive guidance molecule BMP co-receptor a)
- RGS11 (regulator of G protein signaling 11)
- KRT8 (keratin 8)
- PROM2 (prominin 2)
- PSME1 (proteasome activator subunit 1)
- RRAS (RAS related)
- MGAT4B (alpha-1,3-mannosyl-glycoprotein 4-beta-N-acetylglucosaminyltransferase B)
- SYP (synaptophysin)
- HLA-DQA1 (major histocompatibility complex, class II, DQ alpha 1)
- WDR72 (WD repeat domain 72)
- IFITM3 (interferon induced transmembrane protein 3)
- PTPRN (protein tyrosine phosphatase receptor type N)
- UNC13A (unc-13 homolog A)
- TMEM139 (transmembrane protein 139)
- SIGIRR (single Ig and TIR domain containing)
- SULT1C4 (sulfotransferase family 1C member 4)
- SFRP5 (secreted frizzled related protein 5)
- SPTBN4 (spectrin beta, non-erythrocytic 4)
- KCNQ4 (potassium voltage-gated channel subfamily Q member 4)
- SCNN1A (sodium channel epithelial 1 subunit alpha)
- HLA-DQA2 (major histocompatibility complex, class II, DQ alpha 2)
- POU2F3 (POU class 2 homeobox 3)
- PF4V1 (platelet factor 4 variant 1)
- RUNDC3A (RUN domain containing 3A)
- LPCAT2 (lysophosphatidylcholine acyltransferase 2)
- NEUROD1 (neuronal differentiation 1)
- LGALS9B (galectin 9B)
- RILP (Rab interacting lysosomal protein)

Gene list: PMC6547541-13059 2019 1713 MOESM2 ESM.xlsx-Eig UP-Unnamed 27
Study: PMC6547541
